# PMC2216076-bcr1765-S2.xls-Genes Up-regulated By MAPK-UniGene Symbol

Organism: Homo sapiens
Source: Enrichr library Rummagene signatures
Set type: gene sets mined from supplementary tables of open-access papers
Resource: https://rummagene.com/

Labelled up (112):
- ABCC3 (ATP binding cassette subfamily C member 3)
- ACTN1 (actinin alpha 1)
- ADM (adrenomedullin)
- ANGPTL4 (angiopoietin like 4)
- APOBEC3B (apolipoprotein B mRNA editing enzyme catalytic subunit 3B)
- APOBEC3D (apolipoprotein B mRNA editing enzyme catalytic subunit 3D)
- APOBEC3F (apolipoprotein B mRNA editing enzyme catalytic subunit 3F)
- APOBEC3G (apolipoprotein B mRNA editing enzyme catalytic subunit 3G)
- APOBEC3H (apolipoprotein B mRNA editing enzyme catalytic subunit 3H)
- ARHGEF1 (Rho guanine nucleotide exchange factor 1)
- ARPC1B (actin related protein 2/3 complex subunit 1B)
- ARSB (arylsulfatase B)
- ASPH (aspartate beta-hydroxylase)
- B3GNT3 (UDP-GlcNAc:betaGal beta-1,3-N-acetylglucosaminyltransferase 3)
- C5 (complement C5)
- CADPS2 (calcium dependent secretion activator 2)
- CAPN2 (calpain 2)
- CAST (calpastatin)
- CD63 (CD63 molecule)
- CDK2AP2 (cyclin dependent kinase 2 associated protein 2)
- CLCF1 (cardiotrophin like cytokine factor 1)
- CLIP2 (CAP-Gly domain containing linker protein 2)
- CSGALNACT1 (chondroitin sulfate N-acetylgalactosaminyltransferase 1)
- DBNDD2 (dysbindin domain containing 2)
- DIAPH1 (diaphanous related formin 1)
- DNMBP (dynamin binding protein)
- E2F4 (E2F transcription factor 4)
- EHBP1L1 (EH domain binding protein 1 like 1)
- ELF3 (E74 like ETS transcription factor 3)
- ELF4 (E74 like ETS transcription factor 4)
- ELL2 (elongation factor for RNA polymerase II 2)
- ENC1 (ectodermal-neural cortex 1)
- EPAS1 (endothelial PAS domain protein 1)
- EPHA2 (EPH receptor A2)
- EPS8L2 (EPS8 signaling adaptor L2)
- ESRRA (estrogen related receptor alpha)
- ETV4 (ETS variant transcription factor 4)
- ETV5 (ETS variant transcription factor 5)
- FADS1 (fatty acid desaturase 1)
- FADS3 (fatty acid desaturase 3)
- FHOD1 (formin homology 2 domain containing 1)
- FKBP1A (FKBP prolyl isomerase 1A)
- FKBP1C (FKBP prolyl isomerase family member 1C)
- FKBP2 (FKBP prolyl isomerase 2)
- FOSL2 (FOS like 2, AP-1 transcription factor subunit)
- FTH1 (ferritin heavy chain 1)
- GABBR2 (gamma-aminobutyric acid type B receptor subunit 2)
- GADD45A (growth arrest and DNA damage inducible alpha)
- GNAI2 (G protein subunit alpha i2)
- GRAMD2B (GRAM domain containing 2B)
- HABP4 (hyaluronan binding protein 4)
- IFITM2 (interferon induced transmembrane protein 2)
- IFITM3 (interferon induced transmembrane protein 3)
- IFNAR2 (interferon alpha and beta receptor subunit 2)
- IRF1 (interferon regulatory factor 1)
- ITGA3 (integrin subunit alpha 3)
- JUNB (JunB proto-oncogene, AP-1 transcription factor subunit)
- LGALS1 (galectin 1)
- LGALS3BP (galectin 3 binding protein)
- LIPA (lipase A, lysosomal acid type)
- LMNA (lamin A/C)
- MAFF (MAF bZIP transcription factor F)
- MPZL2 (myelin protein zero like 2)
- MVP (major vault protein)
- NPAS2 (neuronal PAS domain protein 2)
- NQO1 (NAD(P)H quinone dehydrogenase 1)
- NUP42 (nucleoporin 42)
- OPTN (optineurin)
- PAFAH1B1 (platelet activating factor acetylhydrolase 1b regulatory subunit 1)
- PARD3 (par-3 family cell polarity regulator)
- PARP12 (poly(ADP-ribose) polymerase family member 12)
- PDE9A (phosphodiesterase 9A)
- PDGFA (platelet derived growth factor subunit A)
- PIP4K2C (phosphatidylinositol-5-phosphate 4-kinase type 2 gamma)
- PLD1 (phospholipase D1)
- PLSCR1 (phospholipid scramblase 1)
- PPME1 (protein phosphatase methylesterase 1)
- PPP2R5B (protein phosphatase 2 regulatory subunit B'beta)
- PRKCA (protein kinase C alpha)
- PRKCH (protein kinase C eta)
- PRSS22 (serine protease 22)
- PTK2B (protein tyrosine kinase 2 beta)
- PXMP2 (peroxisomal membrane protein 2)
- PYGL (glycogen phosphorylase L)
- RBMS1 (RNA binding motif single stranded interacting protein 1)
- RELB (RELB proto-oncogene, NF-kB subunit)
- RHOG (ras homolog family member G)
- RIPOR1 (RHO family interacting cell polarization regulator 1)
- SAT1 (spermidine/spermine N1-acetyltransferase 1)
- SBF1 (SET binding factor 1)
- SCCPDH (saccharopine dehydrogenase (putative))
- SFN (stratifin)
- SLC22A4 (solute carrier family 22 member 4)
- SLC2A6 (solute carrier family 2 member 6)
- SLC36A1 (solute carrier family 36 member 1)
- SMCO4 (single-pass membrane protein with coiled-coil domains 4)
- SMURF1 (SMAD specific E3 ubiquitin protein ligase 1)
- SP100 (SP100 nuclear body protein)
- SPATS2L (spermatogenesis associated serine rich 2 like)
- SPRY4 (sprouty RTK signaling antagonist 4)
- SRCAP (Snf2 related CREBBP activator protein)
- STYXL1 (serine/threonine/tyrosine interacting like 1)
- TAPBP (TAP binding protein)
- TAPBPL (TAP binding protein like)
- TBC1D8 (TBC1 domain family member 8)
- TNFAIP1 (TNF alpha induced protein 1)
- TNFRSF21 (TNF receptor superfamily member 21)
- UPK3B (uroplakin 3B)
- VEGFA (vascular endothelial growth factor A)
- ZC3HAV1 (zinc finger CCCH-type containing, antiviral 1)
- ZFP36 (ZFP36 zinc finger CCCH-type)
- ZFP36L1 (ZFP36 like 1 zinc finger CCCH-type)

Study: PMC2216076
